response to prostaglandin E
Homo sapiens, miEAA, miRPathDB GO Biological process mature

microRNAs (19):
- hsa-miR-138-5p
- hsa-miR-146a-5p
- hsa-miR-206
- hsa-miR-218-5p
- hsa-miR-27a-3p
- hsa-miR-27a-5p
- hsa-miR-3690
- hsa-miR-378b
- hsa-miR-378c
- hsa-miR-378d
- hsa-miR-378e
- hsa-miR-378f
- hsa-miR-378h
- hsa-miR-378i
- hsa-miR-382-3p
- hsa-miR-422a
- hsa-miR-4638-3p
- hsa-miR-494-3p
- hsa-miR-582-5p
